lncRNA catabolic process
Schizosaccharomyces pombe, Gene Ontology annotations

The chemical reactions and pathways resulting in the breakdown of lncRNAs, non-coding RNAs over 200 nucleotides in length.

Identifier: GO:0110064
Synonyms: lncRNA breakdown; lncRNA catabolism; lncRNA degradation
Parent terms: is a RNA catabolic process
Child terms with annotated genes: nuclear lncRNA surveillance (1)
Aspect: biological process
Evidence codes: IMP mutant phenotype

Genes annotated directly (1):
- mmi1 (YTH family RNA-binding protein Mmi1): involved in, IMP PMID:24493644
